MP_EMBRYONIC_GROWTH_ARREST
Mus musculus, MSigDB 2026.2.Mm, Mammalian Phenotype Ontology

the cessation of development beyond a particular stage

Exact source: MP:0001730

Members (340):
2700049A03Rik, Aatf, Abca1, Acaca, Actr3, Actr8, Acvr1, Acvr1b, Acvrl1, Afdn, Ago2, Aldh1a2, Alg5, Ambp, Amd1, Amn, Aph1a, Aplnr, Arap3, Arc, Arid1a, Arpp19, Asb4, Ate1, Atp6v0c,
Aurka, Axin2, Bcl9l, Becn1, Bmi1, Bmp10, Bmpr2, Borcs6, Bptf, Brpf1, Btaf1, Cables2, Ccdc59, Ccna2, Cd2bp2, Cdc20, Cdh1, Cdh5, Cdk1, Cdk11b, Cdx2, Cenpo, Cep120, Cep20, Chaf1a,
Chchd4, Chd7, Chd8, Clpx, Clspn, Col1a1, Cops5, Cox17, Cpap, Crebbp, Cripto, Csk, Csnk2b, Ctcf, Ctps1, Cttn, Cul1, Dcaf13, Dctn1, Ddi2, Ddx11, Ddx18, Ddx20, Ddx59, Dicer1,
Dido1, Dis3l, Dld, Dlx3, Dnaaf2, Dnajb6, Dnmt1, Dolk, Dppa3, Ehmt2, Elof1, Elp1, Emg1, Eno1, Eomes, Ep300, Ep400, Epb41l5, Epcam, Ercc6l, Exosc1, Ezh2, F2, Fars2, Fastkd5,
Fbl, Fbxw11, Fgf4, Fgfr1, Firrm, Fktn, Flii, Flt1, Fxn, G6pdx, Gata4, Gatad2a, Gclc, Gcsh, Gins1, Gjc1, Glrx3, Gm42742, Gmnn, Gnl3, Grk2, Hacd2, Hand1, Hbs1l, Hdac1,
Hif1a, Hira, Hlcs, Hmcn1, Hnf1b, Hnrnpc, Hopx, Hormad1, Hsf1, Hsp90b1, Htt, Hus1, Ift88, Ints1, Ipo11, Isca1, Isl1, Itgb1, Kansl3, Kat2a, Kat7, Kdm1a, Kif11, Kif16b, Kmt2b,
Kmt5a, Krit1, Lamtor1, Lbx1, Ldb1, Lias, Lims1, Macf1, Map2k5, Mapk7, Mars2, Max, Mcl1, Mcm10, Mesp1, Metap2, Mgat1, Mir592, Mre11a, Mrpl22, Mrpl3, Mrpl44, Mrps18c, Mrps22, Mrps25,
Mtor, Mycn, Myl1, Myl7, Nars2, Nasp, Nckap1, Ndufa9, Ndufs8, Nelfb, Noc3l, Nodal, Notch1, Npm1, Nrg1, Nup133, Orc6, Osr1, Otx2, Padi6, Paxip1, Pcyt1a, Pdcd10, Pdcd2, Pelo,
Pes1, Pgap6, Pik3c3, Pik3ca, Pikfyve, Pip4p1, Pkd1l1, Plcg1, Plk1, Plk4, Pno1, Pnpla6, Poglut1, Polr1a, Polr1d, Polr3g, Pomt1, Pomt2, Pou2f1, Ppp1r35, Prickle1, Prmt1, Psmc3, Psmc4, Ptch1,
Pten, Ptpn11, Ptprb, Qki, Rab10, Rab11a, Rac1, Racgap1, Rad50, Rad51, Rad9a, Rad9b, Raf1, Rangap1, Rapgef2, Rasa1, Rbbp8, Rbl2, Rbm19, Rdh10, Rev3l, Rgs14, Rnaseh1, Rnf111, Rnf2,
Rnpc3, Rpl38, Rspo3, Sall4, Sass6, Sbds, Sbno1, Scarb1, Sdhaf2, Sdhd, Secisbp2, Sepsecs, Ska2, Skil, Slc25a19, Slc30a1, Slc33a1, Slc34a2, Slc8a1, Smad2, Smad4, Smarca5, Smg1, Smn1, Snai1,
Snapc2, Spint1, Sptssa, Srrt, Ss18, Strn3, Sumo2, Suz12, T, Taf12, Taf13, Taf5, Tal1, Tasor, Tbp, Tbx20, Tbx5, Tdg, Tenm4, Tgs1, Thbd, Timm22, Tjp2, Tle6, Tln1,
Tmem41b, Tmod1, Tmx2, Topbp1, Tpk1, Tpx2, Trim28, Trim71, Trpm7, Tsg101, Ttc4, Ttyh1, Tubg1, Txn1, Txnrd1, Tyr, Ube2m, Ubn2, Ubr4, Ubtf, Ugdh, Uhrf1, Unc5b, Urb1, Usp36,
Usp7, Vcl, Vps26a, Washc4, Wls, Xrcc3, Ylpm1, Ywhaq, Zc3h4, Zeb2, Zfp407, Zfp568, Zfp597, Zic3, Znhit3
